heterotypic cell-cell adhesion
Canis lupus familiaris, Gene Ontology annotations

The attachment of a cell to a cell of a different type via adhesion molecules.

Identifier: GO:0034113
Parent terms: is a cell-cell adhesion
Child terms with annotated genes: bundle of His cell-Purkinje myocyte adhesion involved in cell communication (5)
Aspect: biological process
Evidence codes: IBA biological aspect of ancestor; IEA electronic annotation

Genes annotated directly (3):
- CD2 (CD2 molecule): involved in, IBA; IEA
- A0A8I3Q0E9: involved in, IBA; IEA
- CD200 (CD200 molecule): involved in, IBA; IEA

Genes annotated directly: involved in, IEA (12):
- GLDN (gliomedin)
- ICAM4 (intercellular adhesion molecule 4)
- ITGA2B (integrin subunit alpha 2b)
- ITGA4 (integrin subunit alpha 4)
- ITGA5 (integrin subunit alpha 5)
- ITGA7 (integrin subunit alpha 7)
- ITGAV (integrin subunit alpha V)
- ITGB7 (integrin subunit beta 7)
- IZUMO1 (izumo sperm-oocyte fusion 1)
- JAM3 (junctional adhesion molecule 3)
- MADCAM1 (mucosal vascular addressin cell adhesion molecule 1)
- THY1 (Thy-1 cell surface antigen)

Further genes annotated to more specific terms (5):
- DSG2 (desmoglein 2)
- DSP (desmoplakin)
- PKP2 (plakophilin 2)
- CTNNA3 (catenin alpha 3)
- DSC2 (desmocollin 2)
